Gene list: hsa-miR-3178
Species: Homo sapiens
Database: Enrichr library TargetScan microRNA 2017
Set type: predicted targets of a microRNA
Resource: http://www.targetscan.org/

Genes (789):
ABCB5, ABCC1, ABCF2, ABL1, ABLIM2, ABLIM3, ABR, ACAP3, ACBD4, ACO1, ACOXL, ADAMTS17, ADAMTS2, ADAP1, ADARB1, ADCY5, ADCY9, ADIPOQ, ADM, ADM2, ADO, ADRA1B, AGAP3, AGFG2, AGPAT2,
AGPAT3, AGPAT4, AGRN, AKAP5, AKIP1, AKNA, ALG10B, ALPP, AMH, ANO6, AOPEP, AP1B1, AP3S2, AP5S1, APBA1, APPL1, AQP2, AQP6, ARHGAP22, ARHGAP39, ARHGEF18, ARK2C, ARL4C, ARPIN-AP3S2, ARRDC1,
ARRDC1-AS1, ARSD, ARX, ASB1, ASB6, ASCL4, ASPNAT, ATG14, ATG4B, ATM, ATN1, ATP1B2, ATP4B, ATXN3, AUNIP, AVP, B3GAT1, B4GALT5, BAG5, BAIAP2, BANP, BARHL1, BATF, BBC3, BCKDHB,
BEAN1, BEST4, BICD2, BLK, BRF1, C11orf96, C16orf90, C1QL1, C1QTNF3, C1QTNF8, C20orf203, C22orf46P, C8orf82, CABP1, CACFD1, CACNA1C, CACNA1H, CACNG7, CACNG8, CALML3, CAMTA1, CAMTA2, CARHSP1, CASK, CASKIN1,
CASZ1, CBFA2T2, CBFA2T3, CBL, CBLN1, CCDC106, CCDC122, CCDC184, CCNL2, CCNP, CCNY, CD209, CD24, CD276, CD3E, CD40, CDC37, CDC42EP5, CDC6, CDH6, CDHR5, CDK5R2, CEACAM8, CEBPB, CEBPD,
CELF2, CELF5, CELSR2, CEP104, CES3, CFAP263, CFAP65, CFLAR, CHERP, CHM, CHST10, CHST8, CIITA, CIT, CITED4, CLDN19, CLDN4, CLEC16A, CLEC4G, CLYBL, CNBP, CNN1, CNTN2, COL12A1, COL5A1,
CORO1B, CORO1C, COX6B2, CPEB1, CPLX1, CPM, CRACR2A, CRAMP1, CREM, CRX, CTNNBIP1, CTSV, CTXN1, CXCL17, CYGB, CYP1A2, CYP4F22, CYS1, DAG1, DES, DFFB, DGAT1, DHCR7, DIO3, DLGAP2,
DMPK, DNAJB6, DOK3, DOK7, DOT1L, DPF1, DSC2, DTX3L, DUSP15, DUSP8, DZIP1, ECHDC3, EEF1A2, EFHC2, EGR3, EHD1, EHHADH, EID2B, EIF2AK2, EIF3B, ELAVL3, ELOVL1, EMILIN1, EN1, EPG5,
EPS8L2, EVC, EVI5L, EYA3, FAM114A1, FAM168B, FAM219A, FANCA, FBXL16, FBXL19, FBXL20, FBXL8, FBXO44, FCRLB, FDXACB1, FEM1A, FEZF1, FGD2, FLNC, FLT4, FNBP1, FOXD1, FOXD3, FOXK1, FOXL2,
FSCN2, FXYD1, FZD8, G6PD, GAB1, GALNT9, GAS1, GATA2, GGACT, GNA11, GNG7, GOLGA1, GOLM2, GOSR2, GPA33, GPAT4, GPI, GPR108, GPR132, GPRIN1, GRAMD1B, GREB1, GREM2, GTF2H5, GUCD1,
H2BC18, H2BC21, H6PD, HAPLN2, HCN2, HDAC10, HDAC11, HDAC4, HEG1, HEPN1, HES5, HHIPL1, HIF3A, HIP1R, HLCS, HOOK2, HOOK3, HOXB6, HOXB8, HOXC5, HOXD3, HSD17B1, HSPB6, IBA57, IER2,
IFNLR1, IGSF9B, IKZF1, IL17D, IL17RD, ILF3, INHBE, INMT, INSM1, IRAK3, IRF1, IRF4, IRGQ, ISLR2, ISYNA1, ITGA11, ITPKB, JAKMIP3, JOSD2, JUN, JUNB, KANK2, KATNIP, KAZN, KBTBD12,
KCNE5, KCNK3, KCTD12, KDM4B, KDM6B, KIAA0825, KIAA1210, KIF1C, KIF21B, KLC2, KLF16, KLHL26, KLK9, KLLN, KMT2D, KPNA4, KRI1, KRTAP5-8, KSR2, L2HGDH, LCN6, LCNL1, LDOC1, LETM1, LINC02875,
LINC02897, LINC03040, LLGL1, LMF1, LONP1, LPP, LRFN1, LRRC14, LRRC15, LRRC25, LRRC3, LRRN4CL, LRTM2, LSM4, LTBP4, LYSMD4, LZTR1, MACF1, MACROD1, MAFB, MAFG, MALL, MAML3, MAP2K7, MAPK11,
MAPK12, MAPKAPK2, MAPKBP1, MARVELD1, MAST3, MAVS, MBOAT1, MCF2L, MCF2L2, MCOLN1, MDM4, MED16, MED6, MELTF, MET, METTL21A, METTL8, MGAT3, MGRN1, MIB2, MICAL3, MIDN, MIER2, MIMS1, MISP,
MKNK2, MLC1, MLLT1, MLLT6, MMP24, MOAP1, MON2, MPIG6B, MRAS, MRC2, MREG, MRI1, MRPL12, MRPL23, MRPL49, MSC, MSI1, MTCH1, MTHFSD, MTPAP, MUCL3, MVK, MXD1, MXRA7, MYLK2,
MYMK, MYO1C, MYO5C, MYOD1, N4BP3, NACC2, NADK, NANOG, NCALD, NCCRP1, NCOR2, NCS1, NDOR1, NDUFA11, NEIL2, NEK2, NFIC, NFIX, NFKBIZ, NHERF2, NICN1, NKAIN1, NKAIN4, NKPD1, NKX2-8,
NKX3-2, NOL9, NOTCH1, NPTXR, NR2E3, NRARP, NRG2, NRN1, NSD1, NSD2, NT5C3B, NT5DC3, NTN5, NUAK1, NUAK2, ODAPH, OGFOD3, OLIG1, OLIG2, ONECUT2, ORAI2, OSBPL10, OTP, PAK6-AS1, PALM,
PARD6B, PATJ, PAX2, PCDHA9, PCDHB11, PCGF3, PCNX3, PCYT1B, PDE4A, PDE4C, PDE6B, PDK3, PEAK3, PEX26, PGAM5, PGAP6, PGBDF, PGP, PGR, PHETA2, PIGQ, PIK3CD, PIM3, PITX1, PITX3,
PKD1, PKNOX1, PLAC9, PLCXD1, PLD3, PLD4, PLEC, PLEKHG2, PLIN1, PLXNA4, PLXNB2, PMP22, PNMA8B, POLR2E, POMT2, POPDC1, POU2F1, POU2F3, POU3F1, PPFIA3, PPIL3, PPP1R27, PRDM12, PRR18, PRRC2B,
PRRT2, PSD3, PSMD9, PSPH, PTCHD4, PTGIS, PTPN11, PTPRO, PVR, RAB11B, RAB21, RAB22A, RAB34, RAB35, RAB36, RAB3IL1, RAB8A, RABL2A, RABL2B, RAI14, RALGAPB, RAP1GAP2, RASA3, RASL10B, RBFOX3,
RBM43, RBMS2, RBPJL, RBPMS2, REM2, REX1BD, REXO1L1P, RFFL, RFX1, RHOB, RIPK1, RLIM, RND2, RNF182, RNF213, RNF216, RNF222, RPL27A, RPRM, RPS23, RPS24, RRP7A, RS1, RTL5, RTN4RL1,
RUNX1, RWDD4, RXFP3, RXRA, SAMD10, SAMM50, SBK1, SBNO1, SCAMP4, SCD5, SCLY, SCRT2, SDF4, SDK1, SEC14L5, SEC63, SECTM1, SEPHS1, SEPTIN1, SEPTIN6, SERPINB9, SERPINE1, SETD1B, SFMBT2, SFT2D3,
SFTPC, SGTB, SH2B3, SH3BP2, SH3PXD2B, SHB, SHC2, SHF, SHFL, SHOX, SHOX2, SIRAL2, SIRPB2, SIRT7, SIX2, SIX5, SKA1, SLC12A5, SLC13A3, SLC15A1, SLC17A4, SLC22A17, SLC24A4, SLC25A45, SLC25A53,
SLC29A4, SLC30A2, SLC35E2A, SLC35E2B, SLC37A2, SLC45A4, SLC5A5, SLC7A5, SLC7A8, SLCO4A1, SMAD2, SMG6, SMPDL3B, SMU1, SNAP29, SNAPC3, SNORC, SNX24, SNX29, SOST, SOX1, SOX11, SOX7, SPAST, SPATA2,
SPATC1L, SPCS3, SPEG, SPINT1, SPNS2, SPPL2B, SPRED1, SPRN, SPTSSA, SRGAP3, SSR3, ST18, ST6GAL2, ST7L, ST8SIA4, STAG3L1, STAG3L2, STAU2, STC2, STEAP2, STIL, STIMATE, STK11, STMN1, STMN3,
STMP1, STX18, SUSD3, SYDE1, SYT13, SYVN1, SZT2, TAFA5, TAPBP, TBC1D14, TBC1D22A, TBC1D24, TBL1X, TENM1, TFAP2A, TFAP2B, TGFB1I1, TGOLN2, TIPE1, TKFC, TLCD1, TLCD3B, TLX1, TLX3, TMEM105,
TMEM119, TMEM134, TMEM174, TMEM184A, TMEM201, TMEM209, TMEM229B, TMEM242, TMEM250, TMEM259, TMEM33, TMPRSS4, TNFRSF25, TNFRSF8, TNFRSF9, TNRC6C, TOLLIP, TOP6BL, TOR4A, TP73, TPGS1, TPM3, TRAF3, TRAF7, TRAM2,
TRIM5, TRIM6, TRIM68, TRIOBP, TRMT9B, TSPAN18, TTBK1, TTC28, TTC36, TTC9, TTLL10, TTLL11, TTYH3, TULP1, TVP23C, TXNIP, U2AF2, UAP1L1, UBE3C, UBN1, UBXN6, UGGT1, UGT2A3, ULK2, UMPS,
UNC13A, UNC5CL, UNC93B1, UNKL, USP10, USP11, USP2, USP40, UTP11, VAPB, VCP, VGF, VIPR2, VMAC, VSTM2L, VWA1, WASF2, WBP2, WDR1, WDR18, WHRN, WWOX, XKR4, XPC, XPNPEP3,
YES1, YIF1B, YWHAH-AS1, ZBTB3, ZBTB42, ZBTB47, ZBTB8A, ZC3H12B, ZC3HAV1, ZFP41, ZFPM1, ZFTA, ZFX, ZKSCAN2, ZKSCAN3, ZNF205, ZNF282, ZNF407, ZNF43, ZNF490, ZNF512B, ZNF516, ZNF543, ZNF555, ZNF587,
ZNF592, ZNF618, ZNF696, ZNF714, ZNF76, ZNF765, ZNF777, ZNF783, ZNF793, ZNF816-ZNF321P, ZNF835, ZSCAN10, ZXDC, ZYX
